Organism: Homo sapiens
Source: TISSUES (Jensen lab), knowledge channel; confidence from 1 to 5
Aspect: BrendaTissueOBO

Genes annotated directly (1):
- PDE6B (phosphodiesterase 6B): confidence 4, UniProtKB-RC

Term: retinal rod
Major photoreceptor cell of vertebrate retina. Columnar cells having three distinct regions: a region adjacent to, and synapsed with, the neural layer of the retina contains the nucleus and other cytoplasmic organelles, below this is the inner segment, rich in mitochondria, that is connected through a thin neck (in which is located a ciliary body) to the outer segment. The outer segment largely consists of a stack of discs (membrane infoldings that are incompletely separated in cones) that are continually replenished near the inner segment and that are shed from the distal end and phagocytosed by the pigmented epithelium. The membranes of the discs are rich in rhodopsin, the pigment that absorbs light.
Identifier: BTO:0001024
Parent terms: is a photoreceptor cell
